Compound: ZINC584606052
Species: Homo sapiens
Database: Probes & Drugs

Targets (4):
- PDE4C (phosphodiesterase 4C): biochemical pActivity 6.68
- PDE4B (phosphodiesterase 4B): biochemical pActivity 7.05
- PDE4D (phosphodiesterase 4D): biochemical pActivity 6.68
- PDE4A (phosphodiesterase 4A): biochemical pActivity 7.4
